Organism: Mus musculus
Source: MSigDB 2026.2.Mm, GO biological process

Members (24):
Ar Bdnf Foxa1 Fshr Gm42742 Hdac1 Hdac2 Hdac6 Kmt2d Lmo3 Med1 Ncoa2 Ncoa3 Nr3c1 Ntrk2 Pak1 Parp1 Ppp5c Psmc3ip Skp2 Srarp Thap11 Ube2i Wbp2

Set: GOBP_POSITIVE_REGULATION_OF_INTRACELLULAR_STEROID_HORMONE_RECEPTOR_SIGNALING_PATHWAY
positive regulation of intracellular steroid hormone receptor signaling pathway
Exact source: GO:0033145
